# SNRNP27

Organism: Homo sapiens
Source: miEAA, miRTarBase mature

microRNAs (30):
- hsa-miR-548k
- hsa-miR-4511
- hsa-miR-139-3p
- hsa-miR-4524a-3p
- hsa-miR-3133
- hsa-miR-3681-3p
- hsa-miR-374a-5p
- hsa-miR-6888-5p
- hsa-miR-548av-5p
- hsa-miR-6809-5p
- hsa-miR-4328
- hsa-miR-6807-3p
- hsa-miR-1244
- hsa-miR-5197-5p
- hsa-miR-5003-3p
- hsa-miR-8054
- hsa-miR-944
- hsa-miR-374b-5p
- hsa-miR-186-5p
- hsa-miR-376c-3p
- hsa-miR-513a-5p
- hsa-miR-100-5p
- hsa-miR-27a-3p
- hsa-miR-548n
- hsa-miR-31-5p
- hsa-miR-128-3p
- hsa-miR-101-3p
- hsa-miR-217-5p
- hsa-miR-216a-3p
- hsa-miR-27b-3p
